Chemokine receptors bind chemokines
Homo sapiens, miEAA, miRPathDB Reactome mature

microRNAs (3):
- hsa-miR-146a-5p
- hsa-miR-335-5p
- hsa-miR-126-3p
